Organism: Homo sapiens
Source: Harmonizome dataset DisGeNET Gene-Disease Associations
Set type: disease
Association: gene-disease associations curated from genetic association studies
Measurement: genetic association by data aggregation from genome-wide association and other genetic association studies

Genes (12):
CPB2, JAM2, SKP1, MUC2, CXCL8, TTLL5, HSPA4, CLDN7, CLDN1, IFNG, CBLIF, MYD88

Gene list: Necrotic Enteritis
Link: https://www.disgenet.org/browser/0/1/0/C0267454
